Set: heme binding (GO:0020037)
Species: Drosophila melanogaster
Database: FlyEnrichr library GO Molecular Function 2018
Set type: genes annotated to a Gene Ontology molecular function

Genes (25):
apolpp, HisT, Cyp18a1, glob1, Cat, CG16957, SdhCL, SdhC, Ho, Eip75B, SdhD, glob2, Hr51, glob3, c-cup, Gyc88E, CatB, MSBP, v, phtm, spo, Nos, t-cup, CG12056, spok
